Organism: Homo sapiens
Source: GenCC gene-disease validity submissions

Genes (1):
- PMFBP1 (polyamine modulated factor 1 binding protein 1): limited (autosomal recessive, Ambry Genetics); strong (autosomal recessive, Labcorp Genetics (formerly Invitae)) PMID:30032984 PMID:30298696; strong (autosomal recessive, PanelApp Australia) PMID:32285443 PMID:33452591

Disease: spermatogenic failure 31
Identifier: MONDO:0020852
